Gene set: PMC3239343__F2
Species: Homo sapiens
Database: Harmonizome dataset PFOCR Pathway Figure Associations 2023
Description: Intracellular signalling during inflammation-induced osteoclastogenesis (Pathway Figure Optical Character Recognition, )
Study: PMC3239343
Link: https://pfocr.wikipathways.org/figures/PMC3239343__F2.html
Set type: pathway

Genes (15):
IL6R TNF TRAF5 MMP9 TRAF6 OSCAR NFATC1 BTK MYD88 IRAK4 TEC SYK TRADD IL1R1 TRAF2
